Organism: Mus musculus
Source: Mouse Genome Informatics, Mammalian Phenotype annotations of single-gene genotypes
Further genes annotated only to more specific terms: 886

Genes whose perturbation gives this phenotype (113):
- Mettl21c (methyltransferase 21C, AARS1 lysine): Mettl21c<tm1.1Krug>/Mettl21c<tm1.1Krug> PMID:29719249
- Kdm3a (lysine (K)-specific demethylase 3A): Kdm3a<tm1.1Yzha>/Kdm3a<tm1.1Yzha> PMID:19194461
- Mybpc2 (myosin binding protein C, fast-type): Mybpc2<tm1Ssad>/Mybpc2<tm1Ssad> PMID:33888578
- Bace1 (beta-site APP cleaving enzyme 1): Bace1<tm1Cdi>/Bace1<tm1Cdi> PMID:14664815
- Stk11 (serine/threonine kinase 11): Stk11<tm1.1Arte>/Stk11<tm1.1Arte> PMID:24295069
- Mtmr14 (myotubularin related protein 14): Mtmr14<tm1Ckq>/Mtmr14<tm1Ckq> PMID:19465920
- Stim1 (stromal interaction molecule 1): Stim1<tm1.1Pg>/Stim1<+> PMID:31666234; Stim1<tm3Ics>/Stim1<+> PMID:30576443
- Ak1 (adenylate kinase 1): Ak1<tm1Bew>/Ak1<tm1Bew> PMID:11101510
- Chrng (cholinergic receptor, nicotinic, gamma polypeptide): Chrng<tm1Mtak>/Chrng<tm1Mtak> PMID:12101101
- Cd36 (CD36 molecule): Cd36<tm1Mfe>/Cd36<tm1Mfe> PMID:25596128
- Mtor (mechanistic target of rapamycin kinase): Mtor<tm1.1Clyn>/Mtor<+> PMID:20388826
- Slc13a5 (solute carrier family 13 (sodium-dependent citrate transporter), member 5): Slc13a5<tm1.2Helf>/Slc13a5<tm1.2Helf> PMID:21803289
- Scn4a (sodium channel, voltage-gated, type IV, alpha): Scn4a<tm1Ljh>/Scn4a<+> PMID:18317596; Scn4a<tm1.1Ljh>/Scn4a<+> PMID:18317596; Scn4a<m1Aaa>/Scn4a<+> PMID:25348630
- Chkb (choline kinase beta): Chkb<rmd>/Chkb<rmd> PMID:16371353
- Zfp106 (zinc finger protein 106): Zfp106<tm1a(KOMP)Wtsi>/Zfp106<tm1a(KOMP)Wtsi> PMID:26604141
- Jsrp1 (junctional sarcoplasmic reticulum protein 1): Jsrp1<tm1Zor>/Jsrp1<tm1Zor> PMID:18077436
- S100a1 (S100 calcium binding protein A1): S100a1<tm1Mfs>/S100a1<tm1Mfs> PMID:18089560
- Hmox2 (heme oxygenase 2): Hmox2<tm1Poss>/Hmox2<tm1Poss> PMID:10677545
- Oxct1 (3-oxoacid CoA transferase 1): Oxct1<tm1a(KOMP)Wtsi>/Oxct1<tm1a(KOMP)Wtsi> PMID:21209089
- Dcaf6 (DDB1 and CUL4 associated factor 6): Dcaf6<tm1.1Ntuy>/Dcaf6<tm1.1Ntuy> PMID:26430214
- Plpp7 (phospholipid phosphatase 7 (inactive)): Plpp7<em1Eno>/Plpp7<em1Eno> PMID:33514739
- Gbe1 (1,4-alpha-glucan branching enzyme 1): Gbe1<tm1.1Hoa>/Gbe1<tm1.1Hoa> PMID:21856731
- Cacna1s (calcium channel, voltage-dependent, L type, alpha 1S subunit): Cacna1s<mdg>/Cacna1s<mdg> PMID:1663002; Cacna1s<tm1.1Cann>/Cacna1s<+> PMID:23187123; Cacna1s<tm1.1Cann>/Cacna1s<tm1.1Cann> PMID:23187123; 1 more
- Daam1 (dishevelled associated activator of morphogenesis 1): Daam1<Gt(RRT390)Byg>/Daam1<Gt(RRT390)Byg> PMID:21177343
- Col14a1 (collagen, type XIV, alpha 1): Col14a1<tm1Debi>/Col14a1<tm1Debi> PMID:19136672
- Atrn (attractin): Atrn<mg-3J>/Atrn<mg-3J> PMID:11209055
- Atp2a1 (ATPase, Ca++ transporting, cardiac muscle, fast twitch 1): Atp2a1<tm1Dhm>/Atp2a1<tm1Dhm> PMID:12556521
- Actn3 (actinin alpha 3): Actn3<tm1Knno>/Actn3<tm1Knno> PMID:17828264
- Klhl40 (kelch-like 40): Klhl40<tm1(KOMP)Vlcg>/Klhl40<tm1(KOMP)Vlcg> PMID:24960163
- Large1 (LARGE xylosyl- and glucuronyltransferase 1): Large1<myd>/Large1<myd> PMID:939913
- Pus1 (pseudouridine synthase 1): Pus1<tm1.1Mdf>/Pus1<tm1.1Mdf> PMID:27197761
- Col12a1 (collagen, type XII, alpha 1): Col12a1<tm1Debi>/Col12a1<tm1Debi> PMID:24334604
- Syne1 (spectrin repeat containing, nuclear envelope 1): Syne1<tm1.1Chen>/Syne1<tm1.1Chen> PMID:19864491
- Prnp (prion protein): Prnp<tm2.1Cwe>/Prnp<tm2.1Cwe> PMID:11179214
- Ryr1 (ryanodine receptor 1, skeletal muscle): Ryr1<tm1Slh>/Ryr1<tm1Slh> PMID:16284304; Ryr1<tm1Slh>/Ryr1<+> PMID:16284304; Ryr1<tm1.1Dhm>/Ryr1<tm1.1Dhm> PMID:18003898; 7 more
- Egln2 (egl-9 family hypoxia-inducible factor 2): Egln2<tm1Pec>/Egln2<tm1Pec> PMID:18176562
- Sgcd (sarcoglycan, delta (dystrophin-associated glycoprotein)): Sgcd<tm1Mcn>/Sgcd<tm1Mcn> PMID:10862711; Sgcd<tm1Mcn>/Sgcd<tm1Mcn> PMID:28797108
- Sync (syncoilin): Sync<tm1Chen>/Sync<tm1Chen> PMID:18367591
- Lama2 (laminin, alpha 2): Lama2<dy>/Lama2<dy> PMID:12044978
- Adck2 (aarF domain containing kinase 2): Adck2<tm1(KOMP)Vlcg>/Adck2<+> PMID:31480808
- Spaar (small regulatory polypeptide of amino acid response): Spaar<em1Ppp>/Spaar<em1Ppp> PMID:28024296
- Dock1 (dedicator of cytokinesis 1): Dock1<tm1Jfco>/Dock1<tm1Jfco> PMID:18820033
- 2310065F04Rik (RIKEN cDNA 2310065F04 gene): 2310065F04Rik<tm1.1Boet>/2310065F04Rik<tm1.1Boet> PMID:32960481
- Taf7l (TATA-box binding protein associated factor 7 like): Taf7l<tm1.1Jw>/Y PMID:24876128
- Slc2a4 (solute carrier family 2 (facilitated glucose transporter), member 4): Slc2a4<tm1Mch>/Slc2a4<tm1Mch> PMID:7675081
- Vps54 (VPS54 GARP complex subunit): Vps54<wr>/Vps54<wr> PMID:5709840
- Gaa (glucosidase, alpha, acid): Gaa<tm1Vdp>/Gaa<tm1Vdp> PMID:15674828
- Dst (dystonin): Dst<Tg4>/Dst<Tg4> PMID:10357897; Dst<dt-23Rbrc>/Dst<dt-23Rbrc> PMID:27693510
- Slc6a8 (solute carrier family 6 (neurotransmitter transporter, creatine), member 8): Slc6a8<tm1e(KOMP)Wtsi>/Y PMID:30013483
- Trim72 (tripartite motif-containing 72): Trim72<tm1Hta>/Trim72<tm1Hta> PMID:19043407
- Ark2n (arkadia (RNF111) N-terminal like PKA signaling regulator 2N): Ark2n<em1Wehi>/Ark2n<em1Wehi> PMID:35882232
- Fkbp1a (FK506 binding protein 1a): Fkbp1a<tm1Zuk>/Fkbp1a<tm1Zuk> PMID:9461216
- Mpzl3 (myelin protein zero-like 3): Mpzl3<tm1Tacz>/Mpzl3<tm1Tacz> PMID:23715724
- Pask (PAS domain containing serine/threonine kinase): Pask<tm1Weng>/Pask<tm1Weng> PMID:17878307
- Ralgapa1 (Ral GTPase activating protein, alpha subunit 1): Ralgapa1<tm1.1Schen>/Ralgapa1<tm1.1Schen> PMID:30989113
- Fst (follistatin): Fst<tm1Zuk>/Fst<+> PMID:20810712
- Nid1 (nidogen 1): Nid1<tm1Dong>/Nid1<tm1Dong> PMID:12480912
- Mbnl1 (muscleblind like splicing regulator 1): Mbnl1<tm1Sws>/Mbnl1<tm1Sws> PMID:14671308
- Cpe (carboxypeptidase E): Cpe<tm1Yplo>/Cpe<tm1Yplo> PMID:15358678
- Vdac3 (voltage-dependent anion channel 3): Vdac3<tm1Wjc>/Vdac3<tm1Wjc> PMID:11507092
- Pfkm (phosphofructokinase, muscle): Pfkm<tm1Fbos>/Pfkm<tm1Fbos> PMID:19696889
- Sgca (sarcoglycan, alpha (dystrophin-associated glycoprotein)): Sgca<tm2Kcam>/Sgca<tm2Kcam> PMID:28797108
- Hopx (HOP homeobox): Hopx<tm1Eno>/Hopx<tm1Eno> PMID:12297046
- Mlxip (MLX interacting protein): Mlxip<tm1.2Lchan>/Mlxip<tm1.2Lchan> PMID:25145386
- Trak1 (trafficking protein, kinesin binding 1): Trak1<hyrt>/Trak1<hyrt> PMID:16380713
- Dysf (dysferlin): Dysf<tm1.1Mdcb>/Dysf<tm1.1Mdcb> PMID:30292141
- Trdn (triadin): Trdn<tm1.2Isma>/Trdn<tm1.2Isma> PMID:19843516
- Mylk4 (myosin light chain kinase family, member 4): Mylk4<em1Yima>/Mylk4<em1Yima> PMID:33870126; Mylk4<em2Yima>/Mylk4<em2Yima> PMID:33870126
- Mtm1 (X-linked myotubular myopathy gene 1): Mtm1<tm1.1Jman>/Y PMID:12391329
- Trim32 (tripartite motif-containing 32): Trim32<tm1Hdin>/Trim32<tm1Hdin> PMID:22299041
- Foxj3 (forkhead box J3): Foxj3<Gt(XL913)Byg>/Foxj3<Gt(XL913)Byg> PMID:19914232
- Prmt7 (protein arginine N-methyltransferase 7): Prmt7<tm1.2Rchd>/Prmt7<tm1.2Rchd> PMID:26854227
- Neb (nebulin): Neb<tm1.1Hgra>/Neb<tm1.1Hgra> PMID:23715096; Neb<m1Anu>/Neb<m2Anu> PMID:32066503
- Smarca2 (SWI/SNF related BAF chromatin remodeling complex subunit ATPase 2): Smarca2<tm1Mya>/Smarca2<tm1Mya> PMID:21518954
- P2ry14 (purinergic receptor P2Y, G-protein coupled, 14): P2ry14<tm1Gbtm>/P2ry14<tm1Gbtm> PMID:19164486
- Obscn (obscurin, cytoskeletal calmodulin and titin-interacting RhoGEF): Obscn<tm1Chen>/Obscn<tm1Chen> PMID:31098411
- Itga7 (integrin alpha 7): Itga7<tm1Burk>/Itga7<tm1Burk> PMID:22798625
- Col6a3 (collagen, type VI, alpha 3): Col6a3<tm1Chu>/Col6a3<tm1Chu> PMID:23564457
- Mstn (myostatin): Mstn<tm1.1Swel>/Mstn<tm1.1Swel> PMID:16219664; Mstn<tm1.1Mgs>/Mstn<tm1.1Mgs> PMID:22318951
- Rbl1 (RB transcriptional corepressor like 1): Rbl1<tm1Mru>/Rbl1<tm1Mru> PMID:9819431
- C1qtnf9 (C1q and tumor necrosis factor related protein 9): C1qtnf9<tm1(KOMP)Vlcg>/C1qtnf9<tm1(KOMP)Vlcg> PMID:24473438
- Sspn (sarcospan): Sspn<tm1Kcam>/Sspn<tm1Kcam> PMID:22798625
- Srl (sarcalumenin): Srl<tm1Hta>/Srl<tm1Hta> PMID:15998745
- Nos1 (nitric oxide synthase 1, neuronal): Nos1<tm1Plh>/Nos1<tm1Plh> PMID:11992469; Nos1<tm1Plh>/Nos1<tm1Plh> PMID:10677545
- Tnnt1 (troponin T1, skeletal, slow): Tnnt1<tm1Jin>/Tnnt1<tm1Jin> PMID:24445317; Tnnt1<tm1.2Jin>/Tnnt1<tm1.2Jin> PMID:24445317
- Ttn (titin): Ttn<tm2.1Mgot>/Ttn<tm2.1Mgot> PMID:19679835; Ttn<tm2.1Mgot>/Ttn<+> PMID:19679835
- Atp7b (ATPase, copper transporting, beta polypeptide): Atp7b<tx>/Atp7b<tx> PMID:6863890
- Naca (nascent polypeptide-associated complex alpha polypeptide): Naca<tm1Dsr>/Naca<tm1Dsr> PMID:21071677
- Tcap (titin-cap): Tcap<tm1Mkc>/Tcap<tm1Mkc> PMID:20233748
- Vegfa (vascular endothelial growth factor A): Vegfa<tm2Pec>/Vegfa<tm2Pec> PMID:11381259
- Eif3f (eukaryotic translation initiation factor 3, subunit F): Eif3f<tm1(KOMP)Vlcg>/Eif3f<+> PMID:31026345
- Dmd (dystrophin, muscular dystrophy): Dmd<Gt(ROSABetageo)1Mpd>/Y PMID:9626497; Dmd<Gt(ROSABetageo)1Mpd>/Dmd<Gt(ROSABetageo)1Mpd> PMID:9626497; Dmd<mdx>/Dmd<mdx> PMID:2144875; 3 more
- Cacnb1 (calcium channel, voltage-dependent, beta 1 subunit): Cacnb1<tm1Rgg>/Cacnb1<tm1Rgg> PMID:8943043
- Synm (synemin, intermediate filament protein): Synm<tm1.1(KOMP)Vlcg>/Synm<tm1.1(KOMP)Vlcg> PMID:25567810
- Clcn1 (chloride channel, voltage-sensitive 1): Clcn1<adr-mto>/Clcn1<adr-mto> PMID:7097320; Clcn1<adr>/Clcn1<adr> PMID:10628777
- Scn8a (sodium channel, voltage-gated, type VIII, alpha): Scn8a<med>/Scn8a<med> PMID:4323310
- Myod1 (myogenic differentiation 1): Myod1<tm1Ahb>/Myod1<tm1Ahb> PMID:17028574
- Cbl (Cbl proto-oncogene): Cbl<tm1Ddlb>/Cbl<tm1Ddlb> PMID:15520865
- Ckm (creatine kinase, muscle): Ckm<tm1Bew>/Ckm<tm1Bew> PMID:8358791
- Acta1 (actin alpha 1, skeletal muscle): Acta1<tm1Jll>/Acta1<tm1Jll> PMID:12138199
- Dmpk (dystrophia myotonica-protein kinase): Dmpk<tm1Bew>/Dmpk<tm1Bew> PMID:8673131
- Ppargc1b (peroxisome proliferative activated receptor, gamma, coactivator 1 beta): Ppargc1b<tm1.1Dpk>/Ppargc1b<tm1.1Dpk> PMID:18628400
- Selenon (selenoprotein N): Selenon<tm1.2Mred>/Selenon<tm1.2Mred> PMID:21131290; Selenon<tm1.2Mred>/Selenon<tm1.2Mred> PMID:21858002
- Kit (Kit proto-oncogene receptor tyrosine kinase): Kit<W>/Kit<W-v> PMID:11438492
- Pomgnt1 (protein O-linked mannose beta 1,2-N-acetylglucosaminyltransferase): Pomgnt1<tm1Stk>/Pomgnt1<tm1Stk> PMID:19114101
- Micu1 (mitochondrial calcium uptake 1): Micu1<em#Fink>/Micu1<em#Fink> PMID:27477272
- Myoz1 (myozenin 1): Myoz1<tm1Eno>/Myoz1<tm1Eno> PMID:18846255
- Casq1 (calsequestrin 1): Casq1<Gt(OST82566)Lex>/Casq1<Gt(OST82566)Lex> PMID:17627988
- Rnf170 (ring finger protein 170): Rnf170<Gt(OST104375)Lex>/Rnf170<Gt(OST104375)Lex> PMID:26433933
- Mrln (myoregulin): Mrln<em1Eno>/Mrln<em1Eno> PMID:25640239
- Dag1 (dystroglycan 1): Dag1<tm1.1Sabl>/Dag1<tm1.1Sabl> PMID:38616731
- Dusp6 (dual specificity phosphatase 6): Dusp6<tm1Jmol>/Dusp6<tm1Jmol> PMID:22945933
- Cltrn (collectrin, amino acid transport regulator): Cltrn<tm1Thu>/Y PMID:19246514

Phenotype: abnormal muscle physiology
any functional anomaly of the muscle, not due to an anatomical defect
Identifier: MP:0002106
Synonyms: muscle physiology abnormalities; musculature: physiological defects
Parent terms: is a muscle phenotype
Child terms with annotated genes: muscle weakness (105); abnormal muscle regeneration (64); myopathy (56); abnormal cardiomyocyte apoptosis (54); abnormal fetal cardiomyocyte proliferation (48); increased muscle fatigability (16); abnormal muscle relaxation (62); abnormal muscle cell glucose uptake (54); abnormal muscle tone (77); abnormal muscle electrophysiology (33); abnormal myocardial fiber physiology (92); myositis (23); cardiomyopathy (115); abnormal vascular smooth muscle physiology (136); abnormal muscle contractility (420); muscle twitch (77); abnormal skeletal muscle satellite cell proliferation (8); abnormal gastroesophageal sphincter physiology (2); abnormal muscle precursor cell physiology (9); diaphragmitis (2); abnormal muscle cell calcium uptake (3); abnormal skeletal muscle cell apoptosis (3); abnormal facial muscle physiology (2); abnormal tendon physiology (6); muscle hemorrhage (1); decreased muscle fatigability (1)
